Nocardiosis
Homo sapiens, Enrichr library Rare Diseases AutoRIF Gene Lists

Set type: genes associated with a disease
Resource: https://amp.pharm.mssm.edu/geneshot/

Genes (166):
SPN, PTGS2, WAC, KLHL27, ESD, GK, HBD, BID, HIRA, XG, CXCL8, PRKN, CCL5, CYBB, DHFR, NSF, IL2, IL13, CD14, PIP, GAN, NF2, CYP3A4, FEV, POLE,
ADA, HP, ERAS, OAT, MARS1, CD19, CBS, PML, STUM, CD80, ABR, TGFB1, CYP2C19, MARCO, POMC, IL33, CBLIF, C5, TLR4, DHPS, ABO, STAR, CHAD, FOXP3, DAO,
LUM, CASP3, IL12A, EGFR, CDH1, ECD, EFS, PKD2, NAT1, IL12B, CXCL1, TOP2A, NTM, NAGA, MUSK, UBC, BOLL, RB1, TNN, CXCL2, PTS, VIM, CFTR, ECM1, GCA,
AGA, NF1, SMS, CARS1, C3, STRAP, DDT, DBP, IL16, MOK, UTF1, CR1, STS, BAD, CYP19A1, IL17A, IL12RB1, MPO, NCF1, LAT, BCR, TLR2, IDE, RELA, AIDA,
NODAL, CD40, LEPR, MICA, MSC, ITPA, CYP1B1, MSN, CHUK, CCS, CRP, DST, GATC, CD68, MALL, ARNT, NCF2, GAPDH, BLK, SRI, STRADA, NOS2, MGP, HLA-A, IVD,
BPI, CSF2, TRH, IL17C, SCT, DAP, MIP, ITCH, INHA, PALM, ENDOU, ADM, APOC4, HOMEZ, CXCR2, SACS, MAL, INA, HMGB1, NOTO, COMT, RIDA, FAU, MAFB, HRC,
RPS3, IL10, CD4, ASL, KY, G6PD, TEF, TNF, RAN, CSF3R, PPID, ETV5, C7, CYP2C9, POR, AZGP1
